Organism: Canis lupus familiaris
Source: Gene Ontology annotations
Aspect: biological process
Evidence codes: IEA electronic annotation

Genes annotated directly (3):
- NOG (noggin): involved in, IEA
- NIPBL (NIPBL cohesin loading factor): involved in, IEA
- FGFR2 (fibroblast growth factor receptor 2): involved in, IEA

Further genes annotated to more specific terms (88):
A0A8I3NZU7, ACVR1, ALX1, ASB2, CCDC40, CHD7, CLRN2, CRB2, CTNNB1, DNAAF1, DNAAF19, DSCAML1, DVL1, DVL2, DYNC2I1, EDNRA, EIF4A3, ENG, EPHB2, EYA1, FBN1, FBN2, FOXF1, FOXH1, FZD5,
GATA4, GSC, HIPK2, HOXA1, HOXA3, HOXA4, HOXA9, HOXB3, HOXB4, HOXB9, HOXC11, HOXC4, HOXC5, HOXD3, HOXD4, HOXD9, ID2, IHH, KCNQ1, LHX1, LOC609612, LRIG1, LRIG3, MESP1, MFAP2,
MFAP5, MTHFD1L, MYO3B, MYO6, NECTIN3, NEUROG1, NOTCH1, NOTCH2, NPHP3, OSR1, OTOP1, PDGFRA, PDZD7, PHACTR4, PKD2, PLS1, POU3F4, PPP1R35, PROX1, SIX2, SIX3, SMO, SOBP, SOX11, SOX17,
SOX9, STRA6, TBX2, TBX20, TGFBR2, TH, TIFAB, TMIE, TPRN, TTC39C, TWIST1, USH1C, WHRN

GO term: embryonic organ morphogenesis
Morphogenesis, during the embryonic phase, of a tissue or tissues that work together to perform a specific function or functions. Morphogenesis is the process in which anatomical structures are generated and organized. Organs are commonly observed as visibly distinct structures, but may also exist as loosely associated clusters of cells that work together to perform a specific function or functions.
Identifier: GO:0048562
Parent terms: is a animal organ morphogenesis; is a embryonic morphogenesis; part of embryonic organ development
Child terms with annotated genes: embryonic heart tube morphogenesis (22); ear morphogenesis (30); embryonic eye morphogenesis (14); embryonic digestive tract morphogenesis (6); notochord morphogenesis (2); embryonic skeletal system morphogenesis (28); otic vesicle morphogenesis (1)
